Organism: Homo sapiens
Source: HGNC gene groups

Members (5):
- NCAPD3
- SMC2 (structural maintenance of chromosomes 2)
- NCAPG2
- SMC4 (structural maintenance of chromosomes 4)
- NCAPH2

Gene group: Condensin II subunits
References: PMID:22855829.
Identifier: HGNC group 1453
Parent terms: subgroup of Condensin subunits
